Breast_Harvell08_428genes
Homo sapiens, GeneSigDB

Supplemental Table 4B Genes expressed higher in the Responders compared to Nonresponders

Tissue: Breast
Study organism: Human
Platform: affy_U133Plus2
Source paper: PMID 18338247, SuppTable4B1

Genes (335):
ABCA8, ABCB1, ABI3BP, AC009041.2, AC009299.3, AC093734.11, ACKR1, ADAMTS3, ADGRD2, ADGRL3, ADH1B, ADH1C, AF131215.4, AGAP11, AGFG1, AKT3, AL132709.7, AL354993.1, AL592494.5, ANKRD29, APOD, APPL2, AQP1, ARHGAP25, ARHGEF40,
ASPA, ASTN1, B9D1, BEX5, BHLHE41, BIVM, BMP5, BOC, BTLA, C16orf89, C6, C7, CA11, CACNA2D3, CAPN3, CAVIN2, CBLN4, CBX7, CCDC69, CCND2, CCND3, CCR10, CD302, CD36, CDC14A,
CDC14B, CDC42EP5, CDK10, CDKN1C, CDO1, CEP85L, CES2, CFAP91, CFD, CFHR1, CHRDL1, CIBAR1P1, CIMAP3, CLCN7, CLDN11, CLDN5, CLEC2B, CLINT1, CNGA1, CNKSR2, CNR1, CNST, CNTNAP3B, COL4A3, COXFA4L2,
CR1, CRACR2A, CREB5, CSGALNACT1, CST3, CTD-2230D16.1, CYRIA, CYYR1, DCN, DEFA4, DELE1, DGKA, DIPK2B, DMRT3, DNAH10, DNASE1L3, DNER, DPYS, DRC11, DST, DUSP4, DXO, ECRG4, ECSCR, EDNRB,
EEA1, EID3, ELOVL7, EMCN, ENPP2, ERG, ETS2, F3, FAM107A, FAM13A, FAM43A, FAXDC2, FBLN5, FCER1A, FCGRT, FCRL5, FHL1, FHL5, FLVCR1-DT, FRMD8, FXYD1, FXYD6, FZD4, GALNT12, GAP43,
GAS2, GDPD5, GID4, GIMAP1, GIMAP6, GNA14, GNG11, GPRASP1, GREB1, GRIA1, GRIA3, HDAC9, HGF, HHEX, HHLA2, HIC1, HLA-E, HMG20B, HTR1E, HYCC1, ICAM2, IFI27L2, IKZF3, IL33, INVS,
ITGA7, ITIH5, ITM2A, JADE1, JAM2, KAZALD1, KIRREL1, KLF4, KLHL10, KPNA5, LEPR, LINC00473, LONRF1, LPCAT4, LRFN5, LRRC70, LRRN3, MAB21L1, MAGIX, MAML2, MAN1A2, MAN1C1, MAOA, MAP1LC3C, MAP4K1,
MAP6, MAPK11, MAPRE3, MARK4, MAST3, MATN2, MATR3, MCEE, ME1, MEOX1, MEOX2, MFAP4, MIR497, MMP23B, MMRN1, MMRN2, MS4A6A, MT1E, MT1F, MT2A, MVB12B, N4BP2L2, NAP1L5, NAV3, NDRG2,
NECTIN3, NFKB2, NFKBIZ, NLGN1, NOVA1, NR2F1, NRG2, NTRK3, OLFM1, OSR1, P2RY13, P2RY14, PABIR3, PACRGL, PADI2, PCDHGC5, PCM1, PDE1A, PDE1C, PDE2A, PDE4DIP, PDE7B, PDLIM4, PECAM1, PER1,
PGAP1, PHYHD1, PI16, PIK3R1, PLAGL1, PLBD2, PLCB1, PLCB2, PLCXD3, PLPP1, PLSCR1, PM20D1, POFUT2, POU2F2, PPP1R16B, PPP3CA, PRELP, PRKCH, PRR16, PRR3, PRRT1, PSKH1, PTGDS, PTPRN2, RAB39B,
RAB4B, RAMP3, RASA4, RASD1, RASIP1, RASSF5, RBMS3, RBPMS, RBPMS2, RELN, RERGL, REV3L, RGS12, RHOJ, RHOU, RIC3, RNF180, RNF39, RP11-122A3.2, RP11-21C4.1, RP11-262H14.3, RP11-371I1.2, RP11-397O4.1, RPS6KA3, RSPO3,
RTN1, SAMD5, SCARA5, SCN7A, SESN3, SH2D3C, SH3BGRL2, SHE, SHISA4, SLC25A25, SLC25A27, SLC35F1, SLC35G1, SLC35G2, SLC9A9, SLC9B2, SLCO3A1, SMAD9, SMC1A, SNRPN, SOD3, SOX17, SPRY2, STARD8, STIMATE,
SYN2, SYNPO2, TAL1, TAPT1, TBX18, TENT5A, TESC, TFPI, TGFBR2, TLE4, TMEM100, TMEM117, TMEM143, TMEM71, TMPRSS2, TMT1A, TRPC1, TSHZ2, TSPAN7, TTLL3, TWIST2, TXNIP, UBE4B, VARS1, WDFY3-AS2,
WLS, WNK3, WNT16, WWP2, ZBTB16, ZC3H12C, ZFYVE28, ZNF385D, ZNF781, ZNF846
